GO term: negative regulation of complement activation, lectin pathway
Species: Mus musculus
Database: Gene Ontology annotations
Description: Any process that stops, prevents, or reduces the rate of complement activation by the lectin pathway.
Identifier: GO:0001869
Synonyms: down regulation of complement activation, lectin pathway; down-regulation of complement activation, lectin pathway; downregulation of complement activation, lectin pathway; negative regulation of complement cascade, lectin pathway
Parent terms: is a regulation of complement activation, lectin pathway; is a negative regulation of innate immune response; is a negative regulation of complement activation
Regulates: negatively regulates complement activation, lectin pathway
Aspect: biological process
Evidence codes: IEA electronic annotation; ISO sequence orthology; ISS sequence or structural similarity

Genes annotated directly (2):
- A2m (alpha-2-macroglobulin): involved in, IEA; ISO
- Serping1 (serine (or cysteine) peptidase inhibitor, clade G, member 1): involved in, ISS; IEA; ISO
